# regulation of axon extension involved in axon guidance

Organism: Xenopus laevis
Source: Gene Ontology annotations
Aspect: biological process
Evidence codes: IEA electronic annotation

Any process that modulates the frequency, rate or extent of axon extension involved in axon guidance.

Genes annotated directly (3):
- plxna3.L (plexin A3 L homeolog): acts upstream of or within, IEA
- plxna4.L (plexin A4 L homeolog): acts upstream of or within, IEA
- plxna4.S (plexin A4 S homeolog): acts upstream of or within, IEA

Identifier: GO:0048841
Parent terms: is a regulation of axon extension
Regulates: regulates axon extension involved in axon guidance
